mating-type M-factor pheromone receptor activity
Schizosaccharomyces pombe, Gene Ontology annotations

Combining with the mating-type peptide pheromone M-factor and transmitting the signal across the membrane to initiate a change in cell activity. M-factor is a nine-membered oligopeptide that consists of tyrosyl, threonyl, prolyl, lysyl, valyl, prolyl, tyrosyl, methionyl and methyl S-farnesylcysteinate residues joined in sequence, and is a peptide pheromone released by Schizosaccharomyces pombe cells of the cellular mating type Minus.

Identifier: GO:0036319
Synonyms: M-factor mating pheromone receptor activity; M-factor receptor activity
Parent terms: is a mating-type factor pheromone receptor activity; is a peptide pheromone receptor activity
Aspect: molecular function
Evidence codes: EXP inferred from experiment

Genes annotated directly (1):
- map3 (pheromone M-factor receptor Map3): enables, EXP (occurs in H plus; part of pheromone response MAPK cascade) PMID:8380233
